Organism: Xenopus tropicalis
Source: Gene Ontology annotations
Aspect: molecular function
Evidence codes: IBA biological aspect of ancestor; IEA electronic annotation

Genes annotated directly (3):
- adi1l: enables, IEA
- LOC100494108: enables, IBA
- adi1: enables, IEA; IBA

GO term: acireductone dioxygenase [iron(II)-requiring] activity
Catalysis of the reaction: 1,2-dihydroxy-5-(methylthio)pent-1-en-3-one + O2 = 4-methylthio-2-oxobutanoate + formate + H+.
Identifier: GO:0010309
Synonyms: 1,2-dihydroxy-3-keto-5-methylthiopentene dioxygenase activity; acireductone dioxygenase (Fe2+-requiring) activity
Parent terms: is a oxidoreductase activity, acting on single donors with incorporation of molecular oxygen, incorporation of two atoms of oxygen
